Oryctolagus cuniculus: curated Gene Ontology annotations (part 5 of 15)
Source: UniProt-GOA
Evidence codes: EXP inferred from experiment; IC inferred by curator; IDA direct assay; IMP mutant phenotype; IPI physical interaction; ISS sequence or structural similarity; NAS non-traceable author statement; ND no data; TAS traceable author statement

ATP hydrolysis activity (molecular function, GO:0016887)
- ACTA1: enables, ISS
- CCT6: enables, ISS
- HSP90B1: enables, ISS
- ACTA2: enables, ISS
- ACTB: enables, ISS
- RAD51: enables, ISS
- CLU: NOT enables, ISS
- HSP90AA1: enables, ISS
- CFTR: enables, ISS
- ATP2B1: enables, ISS
- HLTF: enables, ISS

ATP-dependent DNA/DNA annealing activity (molecular function, GO:0036310)
- TP53: enables, ISS

ATP-gated ion channel activity (molecular function, GO:0035381)
- RYR1: enables, IDA PMID:12620094

ATP:ADP antiporter activity (molecular function, GO:0005471)
- SLC25A4: enables, ISS

ATP:phosphate antiporter activity (molecular function, GO:0140987)
- SLC25A24: enables, ISS

ATPase binding (molecular function, GO:0051117)
- GLRX (Glutaredoxin-1): enables, IPI with UniProtKB:Q9TT37 (occurs in regular ventricular cardiac myocyte) PMID:19542013
- ATP1B1: enables, IPI with UniProtKB:Q9N0Z6 (occurs in regular ventricular cardiac myocyte) PMID:19542013
- PLN: enables, IDA PMID:12032137
- Q6Y5E2 (Nitric oxide synthase): enables, IPI with UniProtKB:Q9TT37 (occurs in regular ventricular cardiac myocyte) PMID:19542013; enables, IPI with UniProtKB:Q9N0Z6 (occurs in regular ventricular cardiac myocyte) PMID:19542013
- ATP1A1: enables, IPI with UniProtKB:Q9TT37 (occurs in regular ventricular cardiac myocyte) PMID:19542013
- SLN: enables, IDA PMID:12032137

ATPase inhibitor activity (molecular function, GO:0042030)
- PLN: enables, IDA PMID:11526231

ATPase-coupled intramembrane lipid carrier activity (molecular function, GO:0140326)
- ATP11B: enables, ISS

ATPase-coupled transmembrane transporter activity (molecular function, GO:0042626)
- ABCC2: enables, ISS

B-type glycerophospholipase activity (molecular function, GO:0102545)
- PLB1: enables, IDA PMID:8509424

BH3 domain binding (molecular function, GO:0051434)
- BAX: enables, ISS

BMP receptor binding (molecular function, GO:0070700)
- BMP4 (Bone morphogenetic protein 4): enables, ISS
- BMP2: enables, ISS

C-C chemokine receptor activity (molecular function, GO:0016493)
- CCR5: enables, ISS

C-X3-C chemokine binding (molecular function, GO:0019960)
- CX3CR1: enables, ISS

C5-methylcytidine-containing RNA reader activity (molecular function, GO:0062153)
- YBX1: enables, ISS

CXCR3 chemokine receptor binding (molecular function, GO:0048248)
- PF4 (Platelet factor 4): enables, ISS

D-amino-acid oxidase activity (molecular function, GO:0003884)
- DAO: enables, ISS

D-glucose binding (molecular function, GO:0005536)
- SLC2A3: enables, ISS

D-glucose transmembrane transporter activity (molecular function, GO:0055056)
- SLC2A3: enables, ISS
- SLC2A1: enables, ISS

D-glucose:sodium symporter activity (molecular function, GO:0005412)
- SLC5A11: enables, EXP PMID:12133831
- SLC5A1: enables, IDA PMID:7537337
- SLC5A2: enables, ISS

D-mannose binding (molecular function, GO:0005537)
- ACR (Acrosin): enables, ISS

D-threo-aldose 1-dehydrogenase activity (molecular function, GO:0047834)
- HSD17B14: enables, IDA PMID:38944119

D1 dopamine receptor binding (molecular function, GO:0031748)
- CAV2: enables, ISS PMID:15569306

DNA binding (molecular function, GO:0003677)
- PPARGC1A: enables, ISS
- c-ets1: enables, ISS
- LOC100358571: enables, ISS
- FOXL2: enables, ISS
- ALB: enables, ISS
- TP53: enables, ISS
- HESX1: enables, ISS

DNA binding, bending (molecular function, GO:0008301)
- HMGB1: enables, ISS
- LOC100358571: enables, ISS
- G1SQ29 (High mobility group protein B3): enables, ISS

DNA polymerase binding (molecular function, GO:0070182)
- PTGES3: enables, IPI with UniProtKB:O14746 PMID:10197982

DNA strand exchange activity (molecular function, GO:0000150)
- RAD51: enables, ISS

DNA translocase activity (molecular function, GO:0015616)
- HLTF: enables, ISS

DNA-binding transcription factor activity (molecular function, GO:0003700)
- c-ets1: enables, ISS
- PPARG: enables, ISS
- AR: enables, ISS
- FOXL2: enables, ISS
- NR3C1: enables, ISS
- Q6PVU4: enables, ISS
- AHR: enables, ISS
- ARNT: enables, ISS

DNA-binding transcription factor activity, RNA polymerase II-specific (molecular function, GO:0000981)
- MYC (Myc proto-oncogene protein): enables, ISS
- STAT1: enables, ISS
- TP53: enables, ISS

DNA-binding transcription factor binding (molecular function, GO:0140297)
- EIF4E: enables, ISS

DNA-binding transcription repressor activity, RNA polymerase II-specific (molecular function, GO:0001227)
- JPH2: enables, ISS

E-box binding (molecular function, GO:0070888)
- MYC: enables, ISS
- PPARG: enables, ISS
- AHR: enables, ISS

G protein activity (molecular function, GO:0003925)
- RAB2A: enables, ISS
- RAB25: enables, IDA PMID:9880326

G protein-coupled adenosine receptor activity (molecular function, GO:0001609)
- ADORA3: enables, ISS

G protein-coupled photoreceptor activity (molecular function, GO:0008020)
- RHO: enables, ISS

G protein-coupled receptor activity (molecular function, GO:0004930)
- F2RL1: enables, ISS
- FPR1: enables, ISS

G protein-coupled receptor binding (molecular function, GO:0001664)
- GNA15: enables, IDA (has input UniProtKB:P41146; has input UniProtKB:Q16581; has input UniProtKB:P21730) PMID:10571060

G protein-coupled serotonin receptor activity (molecular function, GO:0004993)
- HTR1D: enables, ISS
- HTR1B: enables, ISS

G-protein alpha-subunit binding (molecular function, GO:0001965)
- F2RL1: enables, ISS

G-protein beta-subunit binding (molecular function, GO:0031681)
- F2RL1: enables, ISS

G-protein gamma-subunit binding (molecular function, GO:0031682)
- GNB5: enables, ISS

GDP binding (molecular function, GO:0019003)
- RAB2A: enables, ISS

GDP-dissociation inhibitor activity (molecular function, GO:0005092)
- NGB: enables, ISS

GPI anchor binding (molecular function, GO:0034235)
- DPEP1: enables, ISS

GTP binding (molecular function, GO:0005525)
- ARL1: enables, ISS
- EIF2S3: enables, NAS PMID:1911855; enables, NAS PMID:3592677; enables, NAS PMID:3745199
- RAB2A: enables, ISS
- EIF2S1: enables, NAS PMID:3592677; enables, NAS PMID:3745199
- GNAI1 (Guanine nucleotide-binding protein G(i) subunit alpha-1): enables, IMP PMID:9843699
- MMAA: enables, ISS
- EIF2B2: enables, ISS
- GNAI2 (Guanine nucleotide-binding protein G(i) subunit alpha-2): enables, IMP PMID:9843699
- EEF1A1: enables, IDA PMID:27863242

GTPase activity (molecular function, GO:0003924)
- ARL1: enables, ISS
- RAB2A: enables, ISS
- EEF1A2: enables, IDA PMID:25326326; enables, IDA PMID:9518480
- RAB25: enables, EXP PMID:9880326
- EEF2: enables, IDA PMID:30517857
- MMAA: enables, ISS
- RAB11A: enables, EXP PMID:9880326; enables, ISS
- DNM1L: enables, ISS
- RAB7A: enables, ISS
- EEF1A1: enables, ISS

HLA-A specific activating MHC class I receptor activity (molecular function, GO:0030108)
- G1SQF0: enables, ISS

Hsp70 protein binding (molecular function, GO:0030544)
- CYP1A1: enables, ISS
- CYP2E1: enables, ISS
- CYP27A1: enables, ISS

Hsp90 protein binding (molecular function, GO:0051879)
- CYP1A1: enables, ISS
- CYP2E1: enables, ISS

L-alanine:glyoxylate transaminase activity (molecular function, GO:0008453)
- AGXT: enables, ISS

L-allo-threonine aldolase activity (molecular function, GO:0008732)
- SHMT1: enables, EXP PMID:7358720; enables, EXP PMID:15170323; enables, EXP PMID:5699057

L-aspartate:2-oxoglutarate transaminase activity (molecular function, GO:0004069)
- GOT2: enables, ISS
- GOT1: enables, EXP PMID:4030726

L-cysteine transmembrane transporter activity (molecular function, GO:0033229)
- SLC1A1: enables, ISS

L-cysteine:2-oxoglutarate transaminase activity (molecular function, GO:0047801)
- GOT1: enables, ISS

L-cystine transmembrane transporter activity (molecular function, GO:0015184)
- SLC7A9: enables, ISS

L-glutamate transmembrane transporter activity (molecular function, GO:0005313)
- SLC1A1: enables, ISS

L-glutamine transmembrane transporter activity (molecular function, GO:0015186)
- SLC1A5: enables, ISS

L-gulonate 3-dehydrogenase activity (molecular function, GO:0050104)
- CRYL1: enables, IDA PMID:15809331

L-lactate dehydrogenase (NAD+) activity (molecular function, GO:0004459)
- LDHB: enables, ISS
- LDHA (L-lactate dehydrogenase A chain): enables, ISS

L-leucine transmembrane transporter activity (molecular function, GO:0015190)
- SLC7A5: enables, ISS

L-lysine:L-arginine antiporter activity (molecular function, GO:0106439)
- SLC7A9: enables, ISS

L-serine:pyruvate transaminase activity (molecular function, GO:0004760)
- AGXT: enables, IDA PMID:10347152

L-tryptophan transmembrane transporter activity (molecular function, GO:0015196)
- SLC7A5: enables, ISS

MHC class II protein complex binding (molecular function, GO:0023026)
- CD4: enables, ISS

N,N-dimethylaniline monooxygenase activity (molecular function, GO:0004499)
- FMO3 (Flavin-containing monooxygenase 3): enables, ISS
- FMO2: enables, EXP PMID:11302936; enables, EXP PMID:3785145
- FMO1: enables, ISS
- FMO5: enables, EXP PMID:7872795

N-(long-chain-acyl)ethanolamine deacylase activity (molecular function, GO:0047412)
- NAAA: enables, ISS

N-acetylglucosamine-6-sulfatase activity (molecular function, GO:0008449)
- SULF1: enables, ISS

N-acetyllactosaminide alpha-2,3-sialyltransferase activity (molecular function, GO:0008118)
- ST3GAL6 (Type 2 lactosamine alpha-2,3-sialyltransferase): enables, ISS

N-acetylneuraminate 9-O-acetyltransferase activity (molecular function, GO:0047186)
- NXPE1: enables, ISS

N-acylsphingosine amidohydrolase activity (molecular function, GO:0017040)
- NAAA: enables, ISS

N-hydroxyarylamine O-acetyltransferase activity (molecular function, GO:0046990)
- NAT2 (Arylamine N-acetyltransferase 2): enables, ISS

N6-methyladenosine-containing RNA reader activity (molecular function, GO:1990247)
- HNRNPC: enables, ISS

NAD(P)H oxidase H2O2-forming activity (molecular function, GO:0016174)
- FMO5: enables, ISS

NAD+ binding (molecular function, GO:0070403)
- CRYL1: enables, IDA PMID:15809331

NAD+ nucleosidase activity, cyclic ADP-ribose generating (molecular function, GO:0061809)
- CD38: enables, IDA PMID:10891341; enables, IDA PMID:10477767

NADH dehydrogenase (ubiquinone) activity (molecular function, GO:0008137)
- MT-ND6: enables, ISS
- MT-ND4: enables, ISS
- MT-ND2: enables, ISS
- MT-ND1: enables, ISS
- MT-ND4L: enables, ISS
- MT-ND3: enables, ISS
- MT-ND5: enables, ISS

NADPH binding (molecular function, GO:0070402)
- KCNAB1: enables, ISS

O-phospho-L-serine:2-oxoglutarate transaminase activity (molecular function, GO:0004648)
- PSAT1 (Phosphoserine aminotransferase): enables, ISS

P-type calcium transporter activity (molecular function, GO:0005388)
- ATP2A1: enables, IDA PMID:29081402; enables, EXP PMID:8117720; enables, EXP PMID:15189864
- ATP2A2: enables, ISS
- ATP2B1: enables, ISS

P-type calcium transporter activity involved in regulation of cardiac muscle cell membrane potential (molecular function, GO:0086039)
- ATP2A2: enables, ISS

P-type potassium:proton transporter activity (molecular function, GO:0008900)
- ATP4B: enables, IDA PMID:7762614
- ATP12A: enables, ISS
- ATP4A: enables, EXP PMID:24188822

P-type sodium:potassium-exchanging transporter activity (molecular function, GO:0005391)
- ATP12A: enables, ISS

PDZ domain binding (molecular function, GO:0030165)
- SLC9A3: enables, ISS
- CRIPT: enables, ISS
- CXADR: enables, ISS
- CLCN3: enables, ISS

R-SMAD binding (molecular function, GO:0070412)
- PPM1A: enables, ISS

RNA 7-methylguanosine cap binding (molecular function, GO:0000340)
- AGO2: enables, ISS
- EIF4E: enables, ISS

RNA binding (molecular function, GO:0003723)
- RBM4: enables, ISS
- SRSF6: enables, ISS
- YBX1: enables, ISS

RNA endonuclease activity (molecular function, GO:0004521)
- SLFN14: enables, IDA PMID:25996083

RNA nuclease activity (molecular function, GO:0004540)
- ANG: enables, ISS

RNA polymerase II CTD heptapeptide repeat S2 phosphatase activity (molecular function, GO:0180006)
- PPP2CA: enables, ISS

RNA polymerase II CTD heptapeptide repeat S5 phosphatase activity (molecular function, GO:0180007)
- PPP1CA: enables, ISS
- PPP2CA: enables, ISS

RNA polymerase II CTD heptapeptide repeat S7 phosphatase activity (molecular function, GO:0180008)
- PPP2CA: enables, ISS

RNA polymerase II CTD heptapeptide repeat kinase activity (molecular function, GO:0008353)
- DYRK1A: enables, ISS

RNA polymerase II cis-regulatory region sequence-specific DNA binding (molecular function, GO:0000978)
- SARS1: enables, ISS
- TP53: enables, ISS
- HESX1: enables, ISS
- NRF1: enables, ISS

S-(hydroxymethyl)glutathione dehydrogenase (NAD+) activity (molecular function, GO:0106322)
- ADH5 (Alcohol dehydrogenase class-3): enables, ISS

S-(hydroxymethyl)glutathione dehydrogenase (NADP+) activity (molecular function, GO:0106321)
- ADH5: enables, ISS

S-nitrosoglutathione reductase (NADH) activity (molecular function, GO:0080007)
- ADH5: enables, ISS

S-nitrosoglutathione reductase (NADPH) activity (molecular function, GO:0160163)
- CBR1: enables, ISS

S100 protein binding (molecular function, GO:0044548)
- ANXA11: enables, ISS

SH3 domain binding (molecular function, GO:0017124)
- DPYSL3: enables, ISS

SMAD binding (molecular function, GO:0046332)
- MAGI2: enables, ISS

Wnt-protein binding (molecular function, GO:0017147)
- PTPRO: enables, ISS
- Q28613: enables, ISS

acetaldehyde dehydrogenase (NAD+) activity (molecular function, GO:0140087)
- ALDH1A1: enables, ISS

acetyl-CoA C-acyltransferase activity (molecular function, GO:0003988)
- SCP2: enables, ISS

acetyl-CoA C-myristoyltransferase activity (molecular function, GO:0050633)
- SCP2: enables, ISS

acetylcholine transmembrane transporter activity (molecular function, GO:0005277)
- SLC22A1: enables, ISS
- SLC22A2: enables, ISS

acetylcholinesterase activity (molecular function, GO:0003990)
- BCHE (Cholinesterase): enables, ISS

acetylesterase activity (molecular function, GO:0008126)
- AADAC: enables, IDA PMID:9665742

acid phosphatase activity (molecular function, GO:0003993)
- ACP3: enables, ISS

aconitate hydratase activity (molecular function, GO:0003994)
- ACO1: enables, ISS

actin binding (molecular function, GO:0003779)
- O62854 (Myosin heavy chain slow type 1 (Beta cardiac)): enables, IPI with UniProtKB:P68032 PMID:16611632
- TNNT2: enables, ISS
- GC: enables, ISS
- ANG: enables, ISS

actin filament binding (molecular function, GO:0051015)
- AIF1: enables, ISS
- TPM1: enables, ISS
- EZR: enables, ISS
- GAS2L2: enables, ISS
- P02562: enables, IPI with UniProtKB:P68135 PMID:16179973
- TPM2: enables, ISS

actin monomer binding (molecular function, GO:0003785)
- ACTA1: enables, IDA PMID:15640140
- PRKCE: enables, ISS

acyloxyacyl hydrolase activity (molecular function, GO:0050528)
- AOAH: enables, ISS

acylphosphatase activity (molecular function, GO:0003998)
- ACYP2 (Acylphosphatase-2): enables, ISS

acyltransferase activity, transferring groups other than amino-acyl groups (molecular function, GO:0016747)
- PLA2G4A: enables, ISS

adenine nucleotide transmembrane transporter activity (molecular function, GO:0000295)
- SLC25A24: enables, ISS

adenosine 5'-monophosphoramidase activity (molecular function, GO:0043530)
- HINT1: enables, ISS

adenylate cyclase activity (molecular function, GO:0004016)
- ADCY5: enables, ISS
- ADCY10: enables, ISS

alanyl aminopeptidase activity (molecular function, GO:0016285)
- ANPEP: enables, ISS

albendazole monooxygenase activity (molecular function, GO:0047638)
- FMO3: enables, ISS

alcohol dehydrogenase (NAD+) activity (molecular function, GO:0004022)
- ADH5: enables, ISS

alcohol dehydrogenase (NADP+) activity (molecular function, GO:0008106)
- CBR1: enables, ISS
- KCNAB1: enables, ISS

aldehyde dehydrogenase (NAD+) activity (molecular function, GO:0004029)
- ALDH1A1: enables, IDA PMID:12941160; enables, ISS

aldehyde oxidase activity (molecular function, GO:0004031)
- AOX1: enables, EXP PMID:8305467; enables, EXP PMID:9224775; enables, ISS

aldose reductase (NADPH) activity (molecular function, GO:0004032)
- AKR1B1 (Aldo-keto reductase family 1 member B1): enables, ISS

all-trans-retinol dehydrogenase (NADP+) activity (molecular function, GO:0052650)
- AKR1B1: enables, ISS
- DHRS4: enables, IDA PMID:12604222

all-trans-retinyl-ester hydrolase, 11-cis retinol forming activity (molecular function, GO:0052885)
- RPE65: enables, ISS

all-trans-retinyl-palmitate hydrolase, all-trans-retinol forming activity (molecular function, GO:0047376)
- PNLIP: enables, ISS

allyl-alcohol dehydrogenase activity (molecular function, GO:0047655)
- AKR1B1: enables, ISS

alpha,alpha-trehalase activity (molecular function, GO:0004555)
- TREH: enables, IDA PMID:1697585; enables, TAS

alpha-(1,2)-fucosyltransferase activity (molecular function, GO:0031127)
- FUT2 (Galactoside alpha-(1,2)-fucosyltransferase 2): enables, ISS
- FUT1 (Galactoside alpha-(1,2)-fucosyltransferase 1): enables, ISS

alpha-1,3-mannosylglycoprotein 2-beta-N-acetylglucosaminyltransferase activity (molecular function, GO:0003827)
- MGAT1: enables, EXP PMID:1824724; enables, ISS

alpha-1,4-glucan glucosyltransferase (UDP-glucose donor) activity (molecular function, GO:0004373)
- GYS1: enables, IDA PMID:16275910; enables, EXP PMID:14593110

alpha-1,4-glucosidase activity (molecular function, GO:0004558)
- SI: enables, ISS

alpha-actinin binding (molecular function, GO:0051393)
- ACTN1: enables, ISS

alpha-glucoside transmembrane transporter activity (molecular function, GO:0015151)
- SLC5A1: enables, IDA (has input methyl alpha-D-glucopyranoside) PMID:7537337

alpha-ketoglutarate transmembrane transporter activity (molecular function, GO:0015139)
- SLC22A7: enables, ISS
- SLC22A6: enables, ISS
- SLC13A2: enables, ISS

alpha1-adrenergic receptor activity (molecular function, GO:0004937)
- ADRA1D (Alpha-1D adrenergic receptor): enables, ISS
- ADRA1A: enables, ISS

amidase activity (molecular function, GO:0004040)
- ACR: enables, ISS

amine N-methyltransferase activity (molecular function, GO:0030748)
- INMT: enables, ISS

amino acid transmembrane transporter activity (molecular function, GO:0015171)
- SLC7A8: enables, IDA PMID:10631289
- SLC7A5: enables, IDA PMID:16125134

aminobutyraldehyde dehydrogenase (NAD+) activity (molecular function, GO:0019145)
- ALDH1A1: enables, ISS

aminopeptidase activity (molecular function, GO:0004177)
- G1SQF0: enables, ISS

ammonium channel activity (molecular function, GO:0008519)
- RHBG: enables, ISS
- RHCG: enables, ISS

amyloid-beta binding (molecular function, GO:0001540)
- Q6T7C3: enables, ISS
- APOE: enables, IPI with UniProtKB:P05067-PRO_0000000093 (occurs in low-density lipoprotein particle; occurs in intermediate-density lipoprotein particle; occurs in very-low-density lipoprotein particle) PMID:9211985
- APOA1 (Apolipoprotein A-I): enables, IPI with UniProtKB:P05067-PRO_0000000093 (occurs in high-density lipoprotein particle) PMID:9211985
- TGFB2: enables, ISS

androgen binding (molecular function, GO:0005497)
- AR: enables, ISS

angiotensin type I receptor activity (molecular function, GO:0001596)
- AGTR1: enables, ISS

antigen binding (molecular function, GO:0003823)
- C3: enables, ISS

antioxidant activity (molecular function, GO:0016209)
- PON1 (Serum paraoxonase/arylesterase 1): enables, IDA PMID:11266077

antiporter activity (molecular function, GO:0015297)
- SLC47A2: enables, IDA PMID:17442726
- SLC22A8 (Organic anion transporter 3): enables, ISS
- SLC47A1: enables, IDA PMID:17442726
- SLC22A6: enables, ISS
- SLC7A5: enables, ISS
- CLCN3: enables, ISS

arachidonate 12(S)-lipoxygenase activity (molecular function, GO:0004052)
- ALOX15: enables, IDA PMID:9600854; enables, ISS

arachidonate 15-lipoxygenase activity (molecular function, GO:0050473)
- ALOX15: enables, IDA PMID:17493578; enables, IDA PMID:18311922; enables, ISS

arachidonate binding (molecular function, GO:0050544)
- ALOX5AP: enables, ISS

aralkylamine N-acetyltransferase activity (molecular function, GO:0004059)
- AANAT: enables, ISS

arginase activity (molecular function, GO:0004053)
- ARG2: enables, ISS

arginine deiminase activity (molecular function, GO:0016990)
- PADI2 (Protein-arginine deiminase): enables, IDA PMID:24823363

aryl sulfotransferase activity (molecular function, GO:0004062)
- SULT1C2: enables, IDA PMID:10481272

arylamine N-acetyltransferase activity (molecular function, GO:0004060)
- NAT1 (Arylamine N-acetyltransferase 1): enables, TAS PMID:2071601
- NAT2: enables, ISS

aryldialkylphosphatase activity (molecular function, GO:0004063)
- PON1: enables, ISS

arylesterase activity (molecular function, GO:0004064)
- PON1: enables, ISS; enables, IDA PMID:11266077

arylsulfatase activity (molecular function, GO:0004065)
- SULF1: enables, ISS

aspartic-type endopeptidase activity (molecular function, GO:0004190)
- CTSE: enables, ISS

benzaldehyde dehydrogenase (NAD+) activity (molecular function, GO:0018479)
- ALDH1A1: enables, ISS

beta-1 adrenergic receptor binding (molecular function, GO:0031697)
- MAGI2: enables, ISS

beta-catenin binding (molecular function, GO:0008013)
- AR: enables, ISS
- CXADR: enables, ISS

beta-glucosidase activity (molecular function, GO:0008422)
- LCT: enables, ISS; enables, ISS (has input quercetin 3-O-beta-D-glucopyranoside(1-)); enables, ISS (has input CHEBI:187902)

beta-lactamase activity (molecular function, GO:0008800)
- DPEP1: enables, ISS

bicarbonate binding (molecular function, GO:0071890)
- ADCY10: enables, ISS

bicarbonate transmembrane transporter activity (molecular function, GO:0015106)
- CFTR: enables, ISS

bile acid binding (molecular function, GO:0032052)
- PLA2G1B: enables, ISS

bile acid transmembrane transporter activity (molecular function, GO:0015125)
- ABCB11: enables, IMP PMID:20398791; enables, ISS

biotin transmembrane transporter activity (molecular function, GO:0015225)
- SLC5A6: enables, ISS

broad specificity neutral L-amino acid:basic L-amino acid antiporter activity (molecular function, GO:0180009)
- SLC7A9: enables, ISS

bubble DNA binding (molecular function, GO:0000405)
- HMGB1: enables, ISS

cAMP binding (molecular function, GO:0030552)
- HCN1: enables, ISS

cAMP-dependent protein kinase inhibitor activity (molecular function, GO:0004862)
- PKIA (cAMP-dependent protein kinase inhibitor alpha): enables, IDA PMID:2040607

cGMP binding (molecular function, GO:0030553)
- PDE2A: enables, ISS

cGMP-dependent protein kinase activity (molecular function, GO:0004692)
- PRKG1: enables, ISS

cadherin binding (molecular function, GO:0045296)
- PTPRM: enables, ISS

cadmium ion binding (molecular function, GO:0046870)
- MT3: enables, ISS

calcitonin binding (molecular function, GO:0032841)
- CALCR: enables, IPI with UniProtKB:Q91157 PMID:8940110; enables, IPI with UniProtKB:P01258 PMID:8940110

calcium channel activity (molecular function, GO:0005262)
- Trpv1: enables, IDA PMID:14996838
- Trpv5: enables, IDA PMID:29323279; enables, ISS
- RYR2: enables, ISS
- TRPC5: enables, IDA PMID:9687496
- RYR1: enables, ISS

calcium channel regulator activity (molecular function, GO:0005246)
- CACNA2D1: enables, IDA PMID:21127204
- CACNG1: enables, IDA PMID:12409298
- PRKG1: enables, ISS
- CACNB3: enables, ISS

calcium ion binding (molecular function, GO:0005509)
- ACTA1: enables, IDA PMID:15640140
- CASQ2: enables, IDA PMID:4472093
- Q8HZM9: enables, ISS
- CAPN1: enables, ISS
- TNFAIP6: enables, ISS
- PON1: enables, ISS
- SPOCK1: enables, ISS
- PLA2G4A: enables, ISS
- CAPN3: enables, ISS
- TPD52: enables, ISS
- ATP2A1: enables, IDA PMID:11438520; enables, ISS; enables, IDA PMID:9575189
- PPP3CB: enables, ISS
- TNNC1 (Troponin C, slow skeletal and cardiac muscles): enables, ISS
- RYR1: enables, IDA PMID:27662087
- SRL: enables, IDA PMID:2762314
- MMP13 (Collagenase 3): enables, ISS
- F9: enables, ISS
- SLC25A24: enables, ISS
- AOAH: enables, IDA PMID:29343645
- PVALB (Parvalbumin alpha): enables, IDA PMID:113029
- ANXA1: enables, ISS
- S100A6: enables, ISS
- RGN (Regucalcin): enables, ISS
- CALR: enables, ISS; enables, IDA PMID:4472093
- CASQ1: enables, IDA PMID:22170046; enables, EXP PMID:6480588; enables, IDA PMID:4472093
- Ryanodine 1 complex: enables, IDA PMID:27662087
- Ryanodine 3 complex: enables, IDA PMID:11353864
- Cav1.1 voltage-gated calcium channel complex, CACNA2D1-CACNB1-CACNG1 variant: enables, IPI PMID:27580036

calcium,diacylglycerol-dependent serine/threonine kinase activity (molecular function, GO:0004698)
- PRKCB: enables, ISS
- PRKCA: enables, ISS

calcium-activated potassium channel activity (molecular function, GO:0015269)
- KCNMA1: enables, IDA PMID:9362339

calcium-dependent cysteine-type endopeptidase activity (molecular function, GO:0004198)
- CAPN1: enables, ISS
- CAPN2: enables, ISS

calcium-dependent phospholipid binding (molecular function, GO:0005544)
- PLA2G4A: enables, ISS
- ANXA1: enables, ISS

calcium-dependent protein binding (molecular function, GO:0048306)
- ACTA1: enables, IPI with UniProtKB:P79134 PMID:1423665
- SLC9A1: enables, ISS

calcium-induced calcium release activity (molecular function, GO:0048763)
- RYR3: enables, IDA PMID:9305876

calcium/calmodulin-dependent protein kinase activity (molecular function, GO:0004683)
- MYLK2 (Myosin light chain kinase 2, skeletal/cardiac muscle): enables, IDA PMID:9535879

calmodulin binding (molecular function, GO:0005516)
- MIP: enables, ISS
- Trpv1: enables, ISS
- Q8HZM9: enables, ISS
- RYR2: enables, ISS
- PPP3CB: enables, ISS
- RYR1: enables, IDA PMID:11274202; enables, IPI with UniProtKB:P0DP35 PMID:18618700; enables, IPI with UniProtKB:P0DP34 PMID:18618700
- MYLK2: enables, IDA PMID:8550626
- Ryanodine 1 complex: enables, IDA PMID:11274202
- Ryanodine 3 complex: enables, NAS PMID:11353864

calmodulin-dependent protein phosphatase activity (molecular function, GO:0033192)
- PPM1F: enables, ISS

canalicular bile acid transmembrane transporter activity (molecular function, GO:0015126)
- ABCB11: enables, ISS

carbohydrate binding (molecular function, GO:0030246)
- ZP3: enables, ISS
- CD34: enables, ISS

carbon dioxide transmembrane transporter activity (molecular function, GO:0035379)
- RHBG: enables, ISS
- RHCG: enables, ISS

carbonate dehydratase activity (molecular function, GO:0004089)
- CA4: enables, ISS
- CA2: enables, ISS
- CA1: enables, ISS
- CA12: enables, ISS

carbonyl reductase (NADPH) activity (molecular function, GO:0004090)
- DHRS4: enables, IDA PMID:19056333; enables, IDA PMID:12604222
- CBR1: enables, ISS
- KCNAB1: enables, ISS

cardiolipin binding (molecular function, GO:1901612)
- RPE65: enables, ISS
- UCP1: enables, ISS

cargo receptor activity (molecular function, GO:0038024)
- SORL1: enables, ISS (has input UniProtKB:O75462)

catalytic activity (molecular function, GO:0003824)
- CAPN3: enables, ISS

cell adhesion mediator activity (molecular function, GO:0098631)
- MIP: enables, ISS

cell adhesion molecule binding (molecular function, GO:0050839)
- EZR: enables, ISS
- CXADR: enables, ISS

cellobiose glucosidase activity (molecular function, GO:0080079)
- LCT: enables, ISS

ceramide 1-phosphate binding (molecular function, GO:1902387)
- PLA2G4A: enables, ISS

ceramide binding (molecular function, GO:0097001)
- VDAC2: enables, ISS

channel activity (molecular function, GO:0015267)
- BAX: enables, ISS

chemoattractant activity (molecular function, GO:0042056)
- LOC100348776: enables, ISS
- VEGFA: enables, ISS

chemokine activity (molecular function, GO:0008009)
- LOC100348776: enables, ISS

chitin binding (molecular function, GO:0008061)
- CHI3L1: enables, ISS

chloride channel activity (molecular function, GO:0005254)
- CLIC6 (Chloride intracellular channel protein 6): enables, ISS
- CFTR: enables, ISS

chloride channel inhibitor activity (molecular function, GO:0019869)
- CFTR: enables, ISS

chloride channel regulator activity (molecular function, GO:0017081)
- NHERF1: enables, ISS

chloride ion binding (molecular function, GO:0031404)
- ACE: enables, ISS

chloride transmembrane transporter activity (molecular function, GO:0015108)
- CFTR: enables, ISS
- SLC1A1: enables, ISS

chloride:bicarbonate antiporter activity (molecular function, GO:0140900)
- SLC4A9: enables, IDA PMID:11102437; enables, ISS
- SLC4A3: enables, ISS
- SLC26A7: enables, ISS
- SLC4A2: enables, ISS

cholestanetetraol 26-dehydrogenase activity (molecular function, GO:0047748)
- CYP27A1: enables, EXP PMID:2722778; enables, ISS

cholesterol 26-hydroxylase activity (molecular function, GO:0031073)
- CYP27A1: enables, ISS

cholesterol 7-alpha-monooxygenase activity (molecular function, GO:0008123)
- CYP7A1: enables, ISS
- CYP27A1: enables, ISS

cholesterol binding (molecular function, GO:0015485)
- OSBP: enables, IDA (has input 25-hydroxycholesterol) PMID:17428193
- VDAC2: enables, ISS
- PMP2 (Myelin P2 protein): enables, ISS
- APOD: enables, ISS

cholesterol monooxygenase (side-chain-cleaving) activity (molecular function, GO:0008386)
- CYP11A1: enables, ISS
- CYP27A1: enables, ISS

cholesterol transfer activity (molecular function, GO:0120020)
- SCP2: enables, ISS
- CETP: enables, IDA PMID:24293641

choline transmembrane transporter activity (molecular function, GO:0015220)
- SLC22A1: enables, ISS
- SLC22A2: enables, ISS
